HMG20A (Homo sapiens): relations recorded in curated interaction databases

HMG20A interacts with ADD1 (IntAct/BioGRID) [PMID 25416956]; AGR2 (IntAct/BioGRID) [PMID 32296183]; ASF1A (BioGRID) [PMID 34079125]; BACH2 (IntAct/BioGRID) [PMID 32296183]; BASP1 (BioGRID) [PMID 35831314]; BCOR (IntAct/BioGRID) [PMID 26496610]; BLTP3A (IntAct/BioGRID) [PMID 26496610]; BMAL1 (IntAct/BioGRID) [PMID 27173435]; BRAP (IntAct/BioGRID) [PMID 23707952, 25820252]; BRD3 (BioGRID) [PMID 30554943]; BRD4 (BioGRID) [PMID 32416067]; BYSL (IntAct) [PMID 32296183]; C9orf72 (IntAct/BioGRID) [PMID 32296183]; CALM1 (BioGRID) [PMID 35271311]; CALM2 (BioGRID) [PMID 35271311]; CALM3 (BioGRID) [PMID 35271311]; CAVIN1 (IntAct/BioGRID) [PMID 27173435]; CBFA2T3 (BioGRID) [PMID 26593974]; CCDC136 (IntAct/BioGRID) [PMID 25416956, 32296183]; CCDC6 (IntAct) [PMID 32296183]; CCDC93 (IntAct/BioGRID) [PMID 27173435]; CCHCR1 (IntAct/BioGRID) [PMID 27173435]; CCNK (IntAct/BioGRID) [PMID 16189514]; CDK2AP1 (IntAct/BioGRID) [PMID 26496610]; CENPA (BioGRID) [PMID 34079125].
HMG20A interacts with CEP83 (IntAct/BioGRID) [PMID 28514442, 33961781]; CEP95 (IntAct/BioGRID) [PMID 32296183]; CFAP53 (IntAct/BioGRID) [PMID 25416956]; CLOCK (IntAct/BioGRID) [PMID 27173435]; CREBBP (BioGRID) [PMID 32238831]; CRYAA (BioGRID) [PMID 33961781]; CSNK2A1 (BioGRID) [PMID 35271311]; CTAG1A (IntAct) [PMID 32296183]; CTAG1B (IntAct) [PMID 32296183]; DCAF15 (BioGRID) [PMID 31452512]; DCTN4 (BioGRID) [PMID 26871637]; DDIT4L (IntAct/BioGRID) [PMID 32296183]; DGCR6L (IntAct/BioGRID) [PMID 32296183]; DGKZ (BioGRID) [PMID 33961781]; DOK4 (IntAct/BioGRID) [PMID 26186194, 28514442, 33961781]; DTNA (IntAct/BioGRID) [PMID 22570500, 28514442, 33961781]; DTNB (IntAct/BioGRID/HPRD) [PMID 16189514, 20530487, 25416956, 32296183]; DYRK1A (IntAct) [PMID 35914814]; DZIP3 (IntAct/BioGRID) [PMID 27173435]; EEF1G (BioGRID) [PMID 35831314]; EHHADH (IntAct) [PMID 32296183]; EIF3A (BioGRID) [PMID 35831314]; EIF3H (BioGRID) [PMID 35831314]; EIF3M (BioGRID) [PMID 35831314]; EIPR1 (IntAct/BioGRID) [PMID 27173435].
HMG20A interacts with ELAVL1 (BioGRID) [PMID 19322201]; ERG (IntAct/BioGRID) [PMID 35140242]; ESR1 (IntAct/BioGRID) [PMID 31527615]; ESR2 (BioGRID) [PMID 29509190]; EZH2 (BioGRID) [PMID 27634302]; FANCD2 (BioGRID) [PMID 31180492]; FBXO7 (BioGRID) [PMID 27503909]; FBXW7 (BioGRID) [PMID 33658012]; FEV (IntAct/BioGRID) [PMID 35140242]; FGF1 (IntAct/BioGRID) [PMID 26186194, 28514442, 33961781]; FMNL1 (IntAct/BioGRID) [PMID 25416956]; FMR1 (IntAct) [PMID 31413325]; FOXC1 (BioGRID) [PMID 34551306]; FOXD4L1 (IntAct/BioGRID) [PMID 32296183]; FOXL1 (IntAct/BioGRID) [PMID 35140242]; FOXQ1 (IntAct/BioGRID) [PMID 35140242]; FXR1 (IntAct/BioGRID) [PMID 21653829]; GADD45GIP1 (IntAct/BioGRID) [PMID 32296183]; GATA1 (IntAct/BioGRID) [PMID 35140242]; GATA2 (IntAct/BioGRID) [PMID 35140242]; GATA3 (IntAct/BioGRID) [PMID 35140242]; GATAD2A (IntAct/BioGRID) [PMID 26496610]; GATAD2B (IntAct/BioGRID) [PMID 26496610]; GCM1 (IntAct/BioGRID) [PMID 35140242]; GIT2 (IntAct/BioGRID) [PMID 27173435].
HMG20A interacts with GOLGA5 (IntAct/BioGRID) [PMID 27173435]; GON4L (BioGRID) [PMID 24981860]; GPSM1 (IntAct/BioGRID) [PMID 32296183]; GRIPAP1 (IntAct/BioGRID) [PMID 27173435]; GSE1 (IntAct/BioGRID) [PMID 26496610, 28514442, 33961781]; GTF2A1L (IntAct/BioGRID) [PMID 20211142]; H2AC11 (BioGRID) [PMID 33961781]; H2AC13 (BioGRID) [PMID 33961781]; H2AC15 (BioGRID) [PMID 33961781]; H2AC16 (BioGRID) [PMID 33961781]; H2AC17 (BioGRID) [PMID 33961781]; H2AC18 (BioGRID) [PMID 33961781]; H2AC19 (BioGRID) [PMID 33961781]; H2AC20 (BioGRID) [PMID 33961781]; H2AC4 (BioGRID) [PMID 27248496]; H2AC8 (BioGRID) [PMID 27248496]; H2AX (IntAct/BioGRID) [PMID 24981860]; H2AZ1 (BioGRID) [PMID 33961781, 35271311]; H2BC1 (IntAct/BioGRID) [PMID 26186194, 28514442, 33961781]; H2BC10 (BioGRID) [PMID 33961781, 34079125]; H2BC21 (BioGRID) [PMID 35271311]; H2BC3 (BioGRID) [PMID 27248496]; H2BC4 (BioGRID) [PMID 33961781, 34079125]; H2BC6 (BioGRID) [PMID 33961781, 34079125]; H2BC7 (BioGRID) [PMID 33961781, 34079125].
HMG20A interacts with H2BC8 (BioGRID) [PMID 33961781, 34079125]; H3-3A (BioGRID) [PMID 36089195]; H3-3B (BioGRID) [PMID 36089195]; H3C1 (BioGRID) [PMID 33961781, 36089195]; H3C10 (BioGRID) [PMID 33961781, 36089195]; H3C11 (BioGRID) [PMID 33961781, 36089195]; H3C12 (BioGRID) [PMID 33961781, 36089195]; H3C2 (BioGRID) [PMID 33961781, 36089195]; H3C3 (BioGRID) [PMID 33961781, 36089195]; H3C4 (BioGRID) [PMID 33961781, 36089195]; H3C6 (BioGRID) [PMID 33961781, 36089195]; H3C7 (BioGRID) [PMID 33961781, 36089195]; H3C8 (BioGRID) [PMID 33961781, 36089195]; H4C1 (BioGRID) [PMID 27248496, 30804502]; H4C11 (BioGRID) [PMID 27248496, 30804502]; H4C12 (BioGRID) [PMID 27248496, 30804502]; H4C13 (BioGRID) [PMID 27248496, 30804502]; H4C14 (BioGRID) [PMID 27248496, 30804502]; H4C15 (BioGRID) [PMID 27248496, 30804502]; H4C16 (BioGRID) [PMID 27248496, 30804502]; H4C2 (BioGRID) [PMID 27248496, 30804502]; H4C3 (BioGRID) [PMID 27248496, 30804502]; H4C4 (BioGRID) [PMID 27248496, 30804502]; H4C5 (BioGRID) [PMID 27248496, 30804502]; H4C6 (BioGRID) [PMID 27248496, 30804502].
HMG20A interacts with H4C8 (BioGRID) [PMID 27248496, 30804502]; H4C9 (BioGRID) [PMID 27248496, 30804502]; HAUS6 (IntAct/BioGRID) [PMID 27173435]; HDAC1 (IntAct/BioGRID) [PMID 21258344, 23752268, 26496610, 28514442, 33961781, 35271311 and 1 more]; HDAC2 (IntAct/BioGRID) [PMID 21258344, 23752268, 25639869, 26496610, 28514442, 33961781 and 1 more]; HECW2 (BioGRID) [PMID 24163370]; HEMGN (BioGRID) [PMID 24740910]; HMG20B (IntAct/BioGRID) [PMID 22570500, 26186194, 26496610, 28514442, 32296183, 33961781 and 1 more]; HMGA1 (BioGRID) [PMID 35271311]; HMMR (IntAct/BioGRID) [PMID 28514442, 33961781]; HNF1B (IntAct/BioGRID) [PMID 35140242]; HNRNPCL2 (BioGRID) [PMID 33961781]; HNRNPH1 (BioGRID) [PMID 35271311]; HP1BP3 (IntAct/BioGRID) [PMID 26496610]; HPCAL1 (IntAct/BioGRID/HPRD) [PMID 16189514, 25416956]; HSPA1A (BioGRID) [PMID 35831314]; HSPA1B (BioGRID) [PMID 35831314]; HSPA7 (BioGRID) [PMID 35831314]; HSPD1 (IntAct/BioGRID) [PMID 26496610]; HTT (IntAct/BioGRID) [PMID 23275563]; IRF2BP2 (BioGRID) [PMID 26593974]; KDM1A (IntAct/BioGRID) [PMID 16140033, 21258344, 25639869, 26496610, 27173435, 28514442 and 2 more]; KIF20A (BioGRID) [PMID 31586073]; KIFC3 (IntAct/BioGRID) [PMID 32296183]; KPNA2 (IntAct/BioGRID) [PMID 25416956].
HMG20A interacts with KPNB1 (BioGRID) [PMID 35831314]; KRT1 (IntAct/BioGRID) [PMID 32296183]; LLGL2 (IntAct/BioGRID) [PMID 28514442, 33961781]; LMO1 (IntAct/BioGRID) [PMID 32296183]; LNX1 (IntAct/BioGRID) [PMID 32296183]; LURAP1 (IntAct/BioGRID) [PMID 32296183]; MAGOHB (IntAct/BioGRID/HPRD) [PMID 16189514, 32296183]; MAX (BIND/IntAct/BioGRID) [PMID 12808131, 27173435]; MBD2 (IntAct/BioGRID) [PMID 26496610]; MIER1 (BioGRID) [PMID 24981860]; MIF (BioGRID) [PMID 35271311]; MORF4L1 (IntAct) [PMID 32296183]; MOV10 (BioGRID) [PMID 22658674]; MRPL39 (BioGRID) [PMID 24981860]; MTA2 (IntAct/BioGRID) [PMID 26496610]; MTA3 (BioGRID) [PMID 21258344]; MYC (BIND/BioGRID) [PMID 12808131, 35013218]; MYCN (BioGRID) [PMID 35013218]; NAP1L4 (BioGRID) [PMID 24981860]; NCKAP5L (IntAct/BioGRID) [PMID 27173435]; NFIA (IntAct/BioGRID) [PMID 35140242]; NFIB (IntAct/BioGRID) [PMID 35140242]; NFIC (IntAct/BioGRID) [PMID 35140242]; NTAQ1 (IntAct/BioGRID) [PMID 32296183]; NUCKS1 (BioGRID) [PMID 35271311].
HMG20A interacts with NUF2 (IntAct/BioGRID) [PMID 27173435]; NUTF2 (IntAct/BioGRID) [PMID 32296183]; OIP5 (IntAct/BioGRID) [PMID 27173435]; OLIG3 (IntAct/BioGRID) [PMID 32296183]; PARP1 (BioGRID) [PMID 35271311]; PAWR (IntAct/BioGRID) [PMID 26496610, 28514442, 33961781]; PAX6 (IntAct/BioGRID) [PMID 35140242]; PAX7 (IntAct/BioGRID) [PMID 35140242]; PAX8 (IntAct/BioGRID) [PMID 35140242]; PAX9 (IntAct/BioGRID) [PMID 35140242]; PHF14 (IntAct/BioGRID) [PMID 24981860, 26496610, 28514442, 33961781]; PHF21A (IntAct/BioGRID) [PMID 25639869, 26496610, 27173435, 28514442, 33961781]; PHLDB3 (IntAct/BioGRID) [PMID 27173435]; PIAS2 (IntAct/BioGRID) [PMID 32296183]; PICK1 (IntAct/BioGRID) [PMID 32296183]; PKN3 (IntAct/BioGRID) [PMID 27173435]; PPIG (BioGRID) [PMID 35831314]; PPM1G (BioGRID) [PMID 24981860]; PRDM1 (IntAct/BioGRID) [PMID 35140242]; PSMB1 (IntAct/BioGRID) [PMID 32296183]; PSMD9 (IntAct/BioGRID) [PMID 27173435]; PSORS1C2 (IntAct/BioGRID) [PMID 32296183]; PSTPIP1 (BioGRID) [PMID 26871637]; PTH2R (IntAct/BioGRID) [PMID 25416956]; QARS1 (IntAct/BioGRID) [PMID 32296183].
HMG20A interacts with RABGAP1L (IntAct/BioGRID) [PMID 27173435]; RABGEF1 (IntAct/BioGRID) [PMID 27173435]; RAD51 (IntAct/BioGRID) [PMID 26496610]; RAD54L2 (IntAct/BioGRID) [PMID 32296183]; RAI1 (IntAct/BioGRID) [PMID 26496610]; RANBP9 (BioGRID) [PMID 34383978, 35833506]; RBBP4 (BioGRID) [PMID 35271311]; RBBP7 (IntAct/BioGRID) [PMID 26496610]; RBM11 (IntAct) [PMID 35914814]; RBM7 (IntAct/BioGRID/HPRD) [PMID 16189514]; RCOR1 (IntAct/BioGRID) [PMID 25639869, 26496610, 27173435, 28514442, 33961781, 35831314]; RCOR2 (IntAct/BioGRID) [PMID 28514442, 33961781]; RCOR3 (IntAct/BioGRID) [PMID 26496610, 28514442, 33961781, 35831314]; RECQL4 (BioGRID) [PMID 29229926]; RIN1 (IntAct/BioGRID) [PMID 32296183]; RNPS1 (BioGRID) [PMID 24981860]; RPP30 (IntAct/BioGRID) [PMID 25416956, 31515488, 32296183]; RPRD1A (IntAct/BioGRID) [PMID 27173435]; RPRD1B (IntAct/BioGRID) [PMID 32296183]; RREB1 (BioGRID) [PMID 35831314]; RSPH9 (IntAct/BioGRID) [PMID 25416956]; RUSC1 (IntAct/BioGRID) [PMID 32296183]; SCNM1 (IntAct/BioGRID) [PMID 25416956, 31515488, 32296183]; SFMBT1 (IntAct/BioGRID) [PMID 28514442, 33961781]; SHMT2 (BioGRID) [PMID 22658674].
HMG20A interacts with SLC30A8 (IntAct) [PMID 32296183]; SMAD4 (BIND/IntAct/BioGRID/HPRD) [PMID 15231748, 25639869]; SMG7 (BioGRID) [PMID 29395067]; SMYD1 (IntAct/BioGRID) [PMID 32296183]; SNAI1 (IntAct/BioGRID) [PMID 25639869, 26186194, 28514442, 33961781]; SNRNP40 (BioGRID) [PMID 37689310]; SNTA1 (IntAct/BioGRID) [PMID 28514442, 33961781]; SNTB1 (IntAct/BioGRID) [PMID 28514442, 33961781]; SNTB2 (IntAct/BioGRID) [PMID 28514442, 33961781]; SOX10 (IntAct/BioGRID) [PMID 35140242]; SOX15 (IntAct/BioGRID) [PMID 35140242]; SOX2 (IntAct/BioGRID) [PMID 35140242]; SOX5 (IntAct/BioGRID) [PMID 35140242]; SOX6 (IntAct/BioGRID) [PMID 35140242]; SP7 (IntAct/BioGRID) [PMID 35140242]; SUOX (IntAct/BioGRID) [PMID 32296183]; SUPT16H (BioGRID) [PMID 24981860]; SUZ12 (BioGRID) [PMID 27634302]; SYTL4 (IntAct/BioGRID) [PMID 25416956, 31515488, 32296183]; TAF1 (BIND) [PMID 12808131]; TBC1D22B (IntAct/BioGRID) [PMID 32296183]; TBR1 (IntAct/BioGRID) [PMID 35140242]; TBXT (IntAct/BioGRID) [PMID 35140242]; TCF20 (IntAct/BioGRID) [PMID 26496610]; TCF4 (IntAct/BioGRID) [PMID 28514442, 33961781].
HMG20A interacts with TCHP (IntAct) [PMID 32296183]; TCP11L1 (IntAct/BioGRID) [PMID 32296183]; TEAD1 (IntAct/BioGRID) [PMID 35140242]; TESC (IntAct/BioGRID/HPRD) [PMID 16189514]; TFPT (IntAct/BioGRID) [PMID 27173435]; THAP11 (IntAct/BioGRID) [PMID 27173435]; TLX1 (IntAct/BioGRID) [PMID 35140242]; TLX2 (IntAct/BioGRID) [PMID 35140242]; TLX3 (IntAct/BioGRID) [PMID 35140242]; TNPO1 (BioGRID) [PMID 35831314]; TOP1 (BioGRID) [PMID 35271311]; TRAF4 (IntAct/BioGRID) [PMID 32296183]; TRAPPC5 (IntAct/BioGRID) [PMID 32296183]; TREM2 (IntAct) [PMID 31413325]; TRIM25 (BioGRID) [PMID 29117863]; TRIM27 (IntAct/BioGRID) [PMID 26496610]; TUFT1 (IntAct/BioGRID) [PMID 27173435]; USHBP1 (IntAct/BioGRID) [PMID 32296183]; USP11 (BioGRID) [PMID 36490346]; VPS50 (IntAct/BioGRID) [PMID 27173435]; VPS51 (IntAct/BioGRID) [PMID 27173435]; VPS53 (IntAct/BioGRID) [PMID 27173435]; WARS2 (HPRD) [PMID 16189514]; YEATS4 (IntAct/BioGRID) [PMID 27173435]; ZBTB2 (BioGRID) [PMID 33301849].
HMG20A interacts with ZC4H2 (IntAct/BioGRID) [PMID 28514442, 33961781]; ZMYM2 (BioGRID) [PMID 35831314]; ZMYND8 (BioGRID) [PMID 31753913]; ZNF217 (BioGRID) [PMID 35831314]; ZNF330 (BioGRID) [PMID 34079125].
HMG20A is in a complex with CTBP1 (CORUM) [PMID 16140033]; HDAC1 (CORUM) [PMID 16140033]; HMG20B (CORUM) [PMID 16140033]; HSPA1A (CORUM) [PMID 16140033]; HSPA1B (CORUM) [PMID 16140033]; KDM1A (CORUM) [PMID 16140033]; PHF21A (CORUM) [PMID 16140033]; PHF21B (CORUM) [PMID 16140033]; RCOR1 (CORUM) [PMID 16140033]; RCOR3 (CORUM) [PMID 16140033]; RREB1 (CORUM) [PMID 16140033]; ZMYM2 (CORUM) [PMID 16140033]; ZNF217 (CORUM) [PMID 16140033].